Internally nucleated skeletal muscle fibers
Homo sapiens, Human Phenotype Ontology gene annotations

An abnormally increased proportion of nuclei of sarcomeres with an internal localization. Individual muscle fibers are syncytia, formed by embryonic fusion of many myoblasts or later, myosatellite cells. Each muscle fiber contains many nuclei, peripherally positioned immediately adjacent to the sarcolemmal membrane. In healthy muscle only 3-5% of fibers contain nuclei that are located internally, within the cell, but many disease processes lead to internal nuclei.

Identifier: HP:0031237
Synonyms: Internally nucleated skeletal muscle fibres
Parent terms: is a Abnormal sarcomere morphology

Genes with this phenotype in their diseases (9):
- ABCD3 (ATP binding cassette subfamily D member 3): (OMIM:621446)
- ACTN2 (actinin alpha 2): myopathy, distal, 6, adult-onset, autosomal dominant (OMIM:618655); myopathy, congenital, with structured cores and z-line abnormalities (OMIM:618654, 2/2)
- ADSS1 (adenylosuccinate synthase 1): Adenylosuccinate synthetase-like 1-related distal myopathy (ORPHA:482601, frequent)
- ANO5 (anoctamin 5): Anoctamin-5-related limb-girdle muscular dystrophy R12 (ORPHA:206549, frequent)
- LAMA2 (laminin subunit alpha 2): muscular dystrophy, limb-girdle, autosomal recessive 23 (OMIM:618138, 1/1)
- NOTCH2NLC (notch 2 N-terminal like C): oculopharyngodistal myopathy 3 (OMIM:619473, 1/7)
- RYR1 (ryanodine receptor 1): Congenital multicore myopathy with external ophthalmoplegia (ORPHA:98905, frequent); Benign Samaritan congenital myopathy (ORPHA:324581, occasional)
- SQSTM1 (sequestosome 1): distal myopathy with rimmed vacuoles (OMIM:617158, 2/2)
- TTN (titin): Hereditary myopathy with early respiratory failure (ORPHA:178464, frequent)
